Phenotype: abnormal hippocampus pyramidal cell morphology
Species: Mus musculus
Database: Mouse Genome Informatics, Mammalian Phenotype annotations of single-gene genotypes
Description: any structural anomaly of a multipolar projection neuron in the hippocampus pyramidal cell layer; pyramidal cells have a pyramid-shaped soma with the apex and an apical dendrite pointed toward the pial surface and other dendrites and an axon emerging from the base; the axons may have local collaterals but also project outside their cortical region
Identifier: MP:0009940
Synonyms: abnormal hippocampus projection neuron morphology; abnormal hippocampus pyramidal neuron morphology
Parent terms: is a abnormal hippocampus pyramidal cell layer; is a abnormal hippocampus neuron morphology
Child terms with annotated genes: increased hippocampus pyramidal cell number (2); decreased hippocampus pyramidal cell number (10); ectopic hippocampus pyramidal cells (8); hippocampus pyramidal cell degeneration (4)

Genes whose perturbation gives this phenotype (41):
- Kalrn (kalirin, RhoGEF kinase): Kalrn<tm1.1Npl>/Kalrn<tm1.1Npl> PMID:19020030
- Caln1 (calneuron 1): Caln1<em1Mrkr>/Caln1<em1Mrkr> PMID:37355986
- Cd81 (CD81 antigen): Cd81<tm1Lvy>/Cd81<tm1Lvy> PMID:12357429
- C1qa (complement component 1, q subcomponent, alpha polypeptide): C1qa<tm1Mjw>/C1qa<tm1Mjw> PMID:20375278
- Cacng8 (calcium channel, voltage-dependent, gamma subunit 8): Cacng8<tm1.1Mwa>/Cacng8<tm1.1Mwa> PMID:17074043
- Fmr1 (fragile X messenger ribonucleoprotein 1): Fmr1<tm1.2Cidz>/Y PMID:19103683
- Dlg4 (discs large MAGUK scaffold protein 4): Dlg4<tm1Grnt>/Dlg4<tm1Grnt> PMID:16677619
- Dpysl4 (dihydropyrimidinase-like 4): Dpysl4<tm1Ttq>/Dpysl4<tm1Ttq> PMID:17785607
- Hdac2 (histone deacetylase 2): Hdac2<tm1.2Rdp>/Hdac2<tm1.2Rdp> PMID:19424149
- Susd4 (sushi domain containing 4): Susd4<tm1Lex>/Susd4<tm1Lex> PMID:32179479
- Fus (fused in sarcoma): Fus<Gt(U3NeoSV1)HO14Ggh>/Fus<Gt(U3NeoSV1)HO14Ggh> PMID:15797031
- Pten (phosphatase and tensin homolog): Pten<tm1Engc>/Pten<tm1Engc> PMID:24470394
- Pou1f1 (POU domain, class 1, transcription factor 1): Pou1f1<dw-J>/Pou1f1<dw-J> PMID:9779941
- Klf7 (Kruppel-like transcription factor 7 (ubiquitous)): Klf7<tm1Rmz>/Klf7<tm1Rmz> PMID:15964824
- Adgrb1 (adhesion G protein-coupled receptor B1): Adgrb1<tm1Egvm>/Adgrb1<tm1Egvm> PMID:25751059
- Ehmt1 (euchromatic histone methyltransferase 1): Ehmt1<tm1Yshk>/Ehmt1<+> PMID:23175442
- Klk8 (kallikrein related-peptidase 8): Klk8<tm1Shio>/Klk8<tm1Shio> PMID:11273653
- Atp1a3 (ATPase, Na+/K+ transporting, alpha 3 polypeptide): Atp1a3<Myk>/Atp1a3<+> PMID:19666602
- Efna3 (ephrin A3): Efna3<tm1Ebp>/Efna3<tm1Ebp> PMID:19592509
- Ireb2 (iron responsive element binding protein 2): Ireb2<tm1.1Eal>/Ireb2<tm1.1Eal> PMID:24896637
- Clcn3 (chloride channel, voltage-sensitive 3): Clcn3<tm1Suc>/Clcn3<tm1Suc> PMID:12059962; Clcn3<tm1Tjj>/Clcn3<tm1Tjj> PMID:11182090
- Dab1 (disabled 1): Dab1<scm>/Dab1<scm> PMID:8875886
- Cln3 (CLN3 lysosomal/endosomal transmembrane protein, battenin): Cln3<tm1.1Mem>/Cln3<tm1.1Mem> PMID:12374761
- Mapt (microtubule-associated protein tau): Mapt<tm1(MAPT)Vln>/Mapt<tm1(MAPT)Vln> PMID:17341679; Mapt<tm2(Hdac1)Jae>/Mapt<tm2(Hdac1)Jae> PMID:19424149; Mapt<tm3(Hdac2)Jae>/Mapt<tm3(Hdac2)Jae> PMID:19424149
- Eif4ebp2 (eukaryotic translation initiation factor 4E binding protein 2): Eif4ebp2<tm1Klan>/Eif4ebp2<tm1Klan> PMID:23172145
- Clcn7 (chloride channel, voltage-sensitive 7): Clcn7<tm5.1Tjj>/Clcn7<tm5.1Tjj> PMID:24820037
- Shank1 (SH3 and multiple ankyrin repeat domains 1): Shank1<tm1Shng>/Shank1<tm1Shng> PMID:18272690
- Crmp1 (collapsin response mediator protein 1): Crmp1<tm1.1Swl>/Crmp1<tm1.1Swl> PMID:17344389
- Syn1 (synapsin I): Syn1<tm1Pggd>/Syn1<tm1Pggd> PMID:7568107
- Syngap1 (synaptic Ras GTPase activating protein 1 homolog (rat)): Syngap1<tm1.1Mabk>/Syngap1<tm1.1Mabk> PMID:15470153
- Cdh2 (cadherin 2): Cdh2<tm1.1Ayki>/Cdh2<tm1.1Ayki> PMID:33494786
- Ythdf1 (YTH N6-methyladenosine RNA binding protein 1): Ythdf1<em1Chhe>/Ythdf1<em1Chhe> PMID:30401835
- Usp14 (ubiquitin specific peptidase 14): Usp14<ax-J>/Usp14<ax-J> PMID:7416502
- Ap5z1 (adaptor-related protein complex 5, zeta 1 subunit): Ap5z1<tm1(KOMP)Wtsi>/Ap5z1<tm1(KOMP)Wtsi> PMID:30930081
- Spg11 (SPG11, spatacsin vesicle trafficking associated): Spg11<Gt(EUCE0085f05)Hmgu>/Spg11<Gt(EUCE0085f05)Hmgu> PMID:26284655
- Ndel1 (nudE neurodevelopment protein 1 like 1): Ndel1<tm1.1Shr>/Ndel1<tm2Shr> PMID:16107726
- tmgc5: tmgc5/tmgc5
- Fyn (Fyn proto-oncogene, Src family tyrosine kinase): Fyn<tm1Sor>/Fyn<tm1Sor> PMID:1361685; Fyn<tm1Sor>/Fyn<tm1Sor> PMID:9114065
- Cdk5r1 (cyclin dependent kinase 5, regulatory subunit 1): Cdk5r1<tm1Ohsh>/Cdk5r1<tm1Ohsh> PMID:15992381
- Cpeb3 (cytoplasmic polyadenylation element binding protein 3): Cpeb3<tm1.2Yshu>/Cpeb3<tm1.2Yshu> PMID:24155305
- Abi2 (abl interactor 2): Abi2<tm1Pen>/Abi2<+> PMID:15572692

Further genes annotated to more specific terms (17):
Lyst Nr4a3 Apc2 Gmppa Epg5 Trib2 Ywhaz Stam Pik3r4 Tuba1a Kcnj6 Csf1 Slc1a2 Ctnna2 Islr2 Szt1 Hld
